Disease: hereditary spastic paraplegia 4
Species: Rattus norvegicus
Database: Rat Genome Database disease ontology annotations
Description: A hereditary spastic paraplegia that is characterized by slowly progressive muscle weakness and spasticity and has material basis in mutation in the SPAST gene on chromosome 2p22.
Identifier: DOID:0110792
Synonyms: autosomal dominant spastic paraplegia 4; autosomal dominant spastic paraplegia type 4; familial spastic paraplegia autosomal dominant 2; FSP2; spastic paraplegia 4; spastic paraplegia type 4
Parent terms: is a autosomal dominant disease; is a hereditary spastic paraplegia
Evidence codes: ISO sequence orthology; ISS sequence or structural similarity

Genes annotated directly (6):
- Gnas (GNAS complex locus): ISO from ClinVar PMID:23281139
- Spast (spastin): ISO from CTD; ISO from OMIM; ISO from ClinVar PMID:10493830; 2 more
- Phf6 (PHD finger protein 6): ISO from ClinVar PMID:12415272
- Col3a1 (collagen type III alpha 1 chain): ISO from ClinVar PMID:25741868
- Tcf4 (transcription factor 4): ISO from ClinVar PMID:25741868
- Fgg (fibrinogen gamma chain): ISO from ClinVar PMID:25741868
